# DICER1 syndrome

Organism: Xenopus tropicalis
Source: Alliance of Genome Resources disease annotations
Evidence codes: IEA electronic annotation

A syndrome that is characterized by an increased risk of developing pleuropulmonary blastoma, multinodular goiter, ovarian Sertoli-Leydig cell tumors, and/or other types of tumors, and that has material basis in heterozygous mutation in the DICER1 gene on chromosome 14q32. Mutations of the gene encoding the endoribonuclease, Dicer, disrupts the biogenesis and processing of miRNAs with subsequent disruption in control of gene expression.

Associated genes (1):
- dicer1 (dicer 1, ribonuclease III): implicated via orthology, IEA based on DICER1 (Hsa)

Identifier: DOID:0081063
Synonyms: Pleuro-pulmonary blastoma familial tumor susceptibility; Pleuro-pulmonary blastoma familial tumor susceptibility syndrome; Pleuropulmonary blastoma familial tumor susceptibility syndrome; PPB familial tumor susceptibility syndrome
Parent terms: is a autosomal dominant disease; is a syndrome; is a pulmonary blastoma
